GO term: regulation of Schwann cell differentiation
Species: Homo sapiens
Database: Gene Ontology annotations
Description: Any process that modulates the frequency, rate or extent of Schwann cell differentiation.
Identifier: GO:0014038
Parent terms: is a regulation of glial cell differentiation
Regulates: regulates Schwann cell differentiation
Child terms with annotated genes: positive regulation of Schwann cell differentiation (2)
Aspect: biological process
Evidence codes: TAS traceable author statement

Genes annotated directly (1):
- CDK1 (cyclin dependent kinase 1): involved in, TAS PMID:17200138

Further genes annotated to more specific terms (2):
DICER1, EGR2
